GO Cellular Component Annotations 2023
Organism: Homo sapiens
Source: Harmonizome
curated annotations of genes with cellular components

## inward rectifier potassium channel complex
A protein complex which is capable of inward rectifier potassium channel activity. (Gene Ontology, GO_1902937)
Genes: KCNH2

## cell cortex region
Genes: ACTR1A, DCTN1, GNAI1, GPSM2, NUMA1

## CLOCK-BMAL transcription complex
Genes: BMAL1, BMAL2, CLOCK, NPAS2, PASD1

## neurofilament cytoskeleton
Intermediate filament cytoskeletal structure that is made up of neurofilaments. Neurofilaments are specialized intermediate filaments found in neurons. (Gene Ontology, GO_0060053)
Genes: SYNM

## rough endoplasmic reticulum lumen
The volume enclosed by the membranes of the rough endoplasmic reticulum. (Gene Ontology, GO_0048237)
Genes: LRPAP1

## mitochondrial oxoglutarate dehydrogenase complex
Genes: KGD4

## cortical microtubule cytoskeleton
The portion of the microtubule cytoskeleton that lies just beneath the plasma membrane. (Gene Ontology, GO_0030981)
Genes: CLASP1, MAPRE1, NUMA1

## protein C inhibitor-KLK3 complex
A heterodimeric protein complex that contains protein C inhibitor (SERPINA5) and prostate-specific antigen (KLK3); formation of the complex inhibits the serine protease activity of prostate-specific antigen. (Gene Ontology, GO_0036029)
Genes: SERPINA5

## Cdc73/Paf1 complex
A multiprotein complex that associates with RNA polymerase II and general RNA polymerase II transcription factor complexes and may be involved in both transcriptional initiation and elongation. In Saccharomyces the complex contains Paf1p, Cdc73p, Ctr9p, Rtf1p, and Leo1p. (Gene Ontology, GO_0016593)
Genes: CDC73, CTR9, LEO1, PEX2, RTF1, SKIC8

## protein C inhibitor-PLAU complex
A heterodimeric protein complex that contains protein C inhibitor (SERPINA5) and urokinase-type plasminogen activator (PLAU); formation of the complex inhibits the serine protease activity of urokinase-type plasminogen activator. (Gene Ontology, GO_0036027)
Genes: SERPINA5

## cyclin A2-CDK2 complex
A protein complex consisting of cyclin A2 and cyclin-dependent kinase 2 (CDK2). Cyclins are characterized by periodicity in protein abundance throughout the cell cycle. Cyclin-dependent kinases represent a family of serine/threonine protein kinases that become active upon binding to a cyclin regulatory partner. (Gene Ontology, GO_0097124)
Genes: CCNA1, CCNA2, CDK2

## ciliary plasm
All of the contents of a cilium, excluding the plasma membrane surrounding the cilium. (Gene Ontology, GO_0097014)
Genes: DYNC2I2

## alpha9-beta1 integrin-vascular cell adhesion molecule-1 complex
A protein complex that consists of an alpha9-beta1 integrin complex bound to vascular cell adhesion molecule-1. (Gene Ontology, GO_0071065)
Genes: VCAM1

## cyclin D1-CDK4 complex
A protein complex consisting of cyclin D1 and cyclin-dependent kinase 4 (CDK4). Cyclins are characterized by periodicity in protein abundance throughout the cell cycle. Cyclin-dependent kinases represent a family of serine/threonine protein kinases that become active upon binding to a cyclin regulatory partner. (Gene Ontology, GO_0097128)
Genes: CCND1, CDK4

## megasporocyte nucleus
The nucleus of a megasporocyte, a diploid cell that undergoes meiosis to produce four megaspores, and its descendents. (Gene Ontology, GO_0043076)
Genes: ZFP64, ZNF70

## insulin receptor complex
A disulfide-bonded, heterotetrameric receptor complex. The alpha chains are entirely extracellular, while each beta chain has one transmembrane domain. The ligand binds to the alpha subunit extracellular domain and the kinase is associated with the beta subunit intracellular domain. (Gene Ontology, GO_0005899)
Genes: IGF1R, INSR, INSRR, IRS1

## isocitrate dehydrogenase complex (NAD+)
Genes: IDH3A, IDH3B, IDH3G

## chromosome, telomeric repeat region
Genes: INSL6

## discoidal high-density lipoprotein particle
A newly formed high-density lipoprotein particle; consists of a phospholipid bilayer surrounded by two or more APOA1 molecules. The discoidal HDL particle is formed when lipid-free or lipid-poor APOA1 acquires phospholipids and unesterified cholesterol from either cell membranes or triglyceride-rich lipoproteins (undergoing lipolysis by lipoprotein lipase). (Gene Ontology, GO_0034365)
Genes: APOE, APOM

## Piccolo NuA4 histone acetyltransferase complex
A heterotrimeric H4/H2A histone acetyltransferase complex with a substrate preference of chromatin over free histones. It contains a subset of the proteins found in the larger NuA4 histone acetyltransferase complex; for example, the S. cerevisiae complex contains Esa1p, Yng2p, and Epl1p. (Gene Ontology, GO_0032777)
Genes: EPC1, EPC2, ING3, KAT5

## cyclin K-CDK12 complex
A protein complex consisting of cyclin Kand cyclin-dependent kinase 12 (CDK12). Cyclins are characterized by periodicity in protein abundance throughout the cell cycle. Cyclin-dependent kinases represent a family of serine/threonine protein kinases that become active upon binding to a cyclin regulatory partner. (Gene Ontology, GO_0002944)
Genes: CCNK, CDK12

## insulin-like growth factor ternary complex
A complex of three proteins, which in animals is approximately 150kDa and consists of the insulin-like growth factor (IGF), the insulin-like growth factor binding protein-3 (IGFBP-3), or -5 (IGFBP-5) and an acid-labile subunit (ALS). The complex plays a role in growth and development. (Gene Ontology, GO_0042567)
Genes: IGF1, IGFALS, IGFBP3, IGFBP5

## chromatin lock complex
Genes: CBX3, L3MBTL1, RB1

## granular vesicle
A cytoplasmic membrane-bounded vesicle of varying size, but usually larger than 45 nm, with an electron dense granular core, found in noradrenergic and peptidergic cells. (Gene Ontology, GO_1990005)
Genes: AZIN2

## platelet dense granule membrane
The lipid bilayer surrounding the platelet dense granule. (Gene Ontology, GO_0031088)
Genes: ABCC4, CD63, ITPR1, LAMP2, RAB27B, SELP

## gamma-delta T cell receptor complex
A T cell receptor complex in which the TCR heterodimer comprises gamma and delta chains, associated with the CD3 complex; recognizes antigen directly, without a requirement for processing and presentation by an MHC protein. (Gene Ontology, GO_0042106)
Genes: CD247, CD3E, CD3G, TRDC, TRGC1, TRGC2

## cyclin K-CDK13 complex
A protein complex consisting of cyclin Kand cyclin-dependent kinase 13 (CDK13). Cyclins are characterized by periodicity in protein abundance throughout the cell cycle. Cyclin-dependent kinases represent a family of serine/threonine protein kinases that become active upon binding to a cyclin regulatory partner. (Gene Ontology, GO_0002945)
Genes: CCNK, CDK13

## lysosomal HOPS complex
Genes: VPS39, VPS41

## serotonin-activated cation-selective channel complex
Genes: HTR3A, HTR3B, HTR3C, HTR3D, HTR3E

## alphav-beta3 integrin-HMGB1 complex
Genes: HMGB1, ITGAV, ITGB3

